Organism: Canis lupus familiaris
Source: Gene Ontology annotations
Aspect: biological process
Evidence codes: IBA biological aspect of ancestor; IEA electronic annotation

Genes annotated directly (2):
- UBE2M (ubiquitin conjugating enzyme E2 M): involved in, IBA; IEA
- NEDD8 (NEDD8 ubiquitin like modifier): involved in, IBA

Genes annotated directly: involved in, IEA (10):
A0A8I3P8I3, DCUN1D1, DCUN1D2, DCUN1D3, DCUN1D4, DCUN1D5, NAE1, RNF7, UBA3, UBE2F

GO term: protein neddylation
Covalent attachment of the ubiquitin-like protein NEDD8 (RUB1) to another protein.
Identifier: GO:0045116
Synonyms: RUB1-protein conjugation
Parent terms: is a protein modification by small protein conjugation
